Organism: Mus musculus
Source: Mouse Genome Informatics, Mammalian Phenotype annotations of single-gene genotypes

Genes whose perturbation gives this phenotype (3):
- Cdkn1a (cyclin dependent kinase inhibitor 1A): Cdkn1a<tm1Tyj>/Cdkn1a<tm1Tyj> PMID:11507077
- Men1 (multiple endocrine neoplasia 1): Men1<tm1.1Gfk>/Men1<+> PMID:17044021; Men1<tm2.1Gfk>/Men1<+> PMID:17044021; Men1<tm1Zqw>/Men1<+> PMID:12819299
- Nbn (nibrin): Nbn<tm1Zqw>/Nbn<+> PMID:14612522

Phenotype: increased Leydig cell tumor incidence
greater than the expected number of rare testicular tumors of the male gonadal interstitium, occurring in a specific population in a given time period; Leydig cell tumors are frequently hormonally active, leading to feminizing or virilizing syndromes; Leydig cell tumors comprise 1-3% of all testicular neoplasms, can be pure or mixed with other sex cord-stromal or germ cell tumors, and are usually benign, although malignant variants also occur
Identifier: MP:0009592
Synonyms: increased Leydig cell tumour incidence
Parent terms: is a increased testis tumor incidence
